Gene set: hsa-miR-1471
Species: Homo sapiens
Database: Enrichr library TargetScan microRNA 2017
Set type: predicted targets of a microRNA
Resource: http://www.targetscan.org/

Genes (274):
SNCB, QRICH2, CACNG8, SOX3, TIFAB, ZBTB49, TINAGL1, CBARP, ALX4, RNF4, GPR153, MGAT5B, CDK5R2, DUX4L7, FOXK2, MELTF, NEU4, PHGDH, KRTAP5-10, RHOB, SERP2, ZSCAN25, MRM1, EGR4, OR2W5,
SNX1, OTX1, NUBP2, CADM3, NKX2-3, CLPTM1L, SLC11A1, LINC02897, ACADS, B3GALT6, JAKMIP3, DENND5A, DUSP9, KCTD15, DUX4L3, GNA12, ELAVL3, NF2, GNA11, GRM6, CD300LB, LILRA6, PAK6-AS1, REPIN1, YBEY,
TECPR2, CTIF, C8orf82, GATD1, SMURF1, FBXL16, LEMD2, GRIK5, PRSS22, CHRNA4, EEF2, CLEC3B, SEMA4C, FIS1, MSTO1, SZT2, VPS39, PMM2, DIPK2B, SMCO4, LIPE, RNF40, CCND1, VWA1, BTNL9,
ENPP7, SRCIN1, RREB1, HIPK2, HOXD9, LIMK1, MTHFR, DUX4L4, MBD3, ATP11A, ELP5, BIN3, AGAP2, CHST13, NAV1, EPHB2, FOXK1, FIGNL2, RRP1, CERK, SGSM3, CRCT1, GPATCH3, UPF1, GTF2I,
TEKT4P2, DRAXIN, CCSAP, PPFIA3, VAV2, CACNG2, MED22, PDXK, DUX4L5, PDE9A, ATP6AP1, DUX4L8, ARID3B, FAT2, NSD2, ARHGEF39, BANP, PRAM1, CASKIN1, UBE2E2, ZNF467, SKI, STK11, IL17RA, GDF1,
LIPH, DIO3, TPGS1, MEX3D, SHH, TSPAN33, LY9, KCNAB2, DUX4, RPRML, SETD1B, CDIPT, TPRG1L, WIPI1, SYNM, PDLIM2, SOD3, PHOX2B, TBP, CYS1, HRK, INHBB, KCNN3, GSC, C1QTNF1,
CES3, FOXL1, DDX51, DDX54, SSH3, UNC5A, UBR4, CATIP, SEPTIN5, POU4F1, CRTC3, SAPCD2, LINC01465, NHLRC4, SDCCAG8, NRG3, RNF144A, RHOF, MAP1B, MMP17, RNF222, FNDC5, METAP1D, AP5Z1, FOXQ1,
BOC, BCLAF3, PACSIN2, NKX2-8, RAB11FIP4, TTYH2, ITPK1, SDK1, ATP9A, TRARG1, PNKD, ASIP, NTN1, P4HB, ZNF696, IGF1R, CLCN7, PIM3, ICAM4, OSBP, ATAD3C, PRDM16, GP5, NPB, ZNRF1,
TSPAN10, OPN4, HIC2, TNFAIP1, TASP1, MSRB3, SHANK3, GJD3, CYTH2, CERS1, PSMF1, KLK9, NAT9, TMEM94, MEF2D, NBL1, OSM, GTF2H4, CPLX1, GTPBP10, MECP2, CORO6, ACBD4, LTO1, TMEM185A,
SDC1, CLN6, CCDC140, MAEA, WNT1, ZNF500, ANKRD11, C10orf95, ACAP3, HOXB4, CCNF, ZNF275, SLC37A2, LIPG, H1-7, IGF1, SHISA7, ZNF746, HBQ1, LMNB2, ZNF697, SLC8A2, SCARF2, TTPAL, GRIA3,
EXOC3, GNAZ, PCSK6, SLC5A5, DLGAP3, SPG7, EMP2, FXYD7, ADCY9, NOTCH1, PLXNA1, PITX1, AGT, IGF2R, MTDH, NANOS2, MYO6, TMEM266, DUX4L6, RHOD, ADD1, DUX4L2, VGF, TNFRSF4
